autophagosome-lysosome fusion
Drosophila melanogaster, Gene Ontology annotations

The process in which autophagosomes, double-membraned vesicles containing cytoplasmic material, fuse with a vacuole (yeast) or lysosome (e.g. mammals and insects). In the case of yeast, inner membrane-bounded structures (autophagic bodies) appear in the vacuole. Fusion provides an acidic environment and digestive function to the interior of the autophagosome.

Identifier: GO:0061909
Synonyms: autophagosome-vacuole fusion
Parent terms: is a vesicle fusion; part of macroautophagy
Aspect: biological process
Evidence codes: IBA biological aspect of ancestor; IGI genetic interaction; IMP mutant phenotype

Genes annotated directly (12):
- Arl8 (ADP ribosylation factor-like 8): involved in, IMP PMID:30590083
- aus (argus): acts upstream of positive effect, IGI with bchs PMID:34085929 | involved in, IBA
- Blos1 (Biogenesis of lysosome-related organelles complex 1, subunit 1): involved in, IMP PMID:30590083
- Blos2 (Biogenesis of lysosome-related organelles complex 1, subunit 2): involved in, IMP PMID:30590083
- Epg5 (ectopic P-granules autophagy protein 5): involved in, IBA
- Rab2 (Rab2): involved in, IMP PMID:28063257; IMP PMID:28483915
- Rab7 (Rab7): involved in, IMP PMID:28063257; IMP PMID:28483915
- Snapin (SNAP associated protein): involved in, IMP PMID:30590083
- Svip (small VCP interacting protein): involved in, IMP PMID:33479240
- Syx17 (Syntaxin 17): involved in, IMP PMID:28063257
- TER94 (Transitional endoplasmic reticulum 94): involved in, IMP PMID:33479240
- Ykt6 (YKT6 v-SNARE): involved in, IBA
